positive regulation of embryonic development (GO:0040019)
Caenorhabditis elegans, WormEnrichr library Coexpression Predicted GO Biological Process 2018

Set type: genes predicted for the term from their co-expression with genes already linked to it

Genes (109):
mes-4, mex-6, cyb-2.2, lem-4, wee-1.3, fsn-1, npp-10, nos-3, cpg-1, gpd-1, isw-1, zif-1, spt-16, samp-1, tim-1, hsr-9, smc-4, meg-4, zyg-12, F40F8.11, meg-3, ntl-2.2, patr-1, gla-3, apr-1,
ubq-1, mes-1, ergo-1, srgp-1, top-2, ect-2, lex-1, orc-1, cpb-3, nasp-2, zen-4, npp-3, him-1, cdc-48.1, lin-36, act-2, tlk-1, zwl-1, rga-3, ptr-2, crml-1, cye-1, pole-1, npp-7, mre-11,
rnr-1, mcd-1, glp-1, rnp-8, mcm-10, gld-3, Y57A10A.31, ima-2, pup-2, let-711, hrde-1, tbc-2, puf-6, plk-1, K12D12.5, nos-1, npp-9, F26F2.7, pash-1, meg-1, ifet-1, mex-1, pold-1, meg-2, mex-5,
hop-1, usip-1, sun-1, pgap-1, mcm-4, spn-4, him-17, hcp-1, sqv-5, gon-14, sup-17, dscc-1, gon-4, aka-1, ani-1, gld-4, rcor-1, cgh-1, zyg-9, mcm-7, npp-14, npp-8, cdc-25.1, icp-1, imb-2,
puf-3, scc-1, ced-3, efl-1, imb-3, kin-4, abi-1, dsh-2, hcp-4
